Organism: Homo sapiens
Source: Gene Ontology annotations
Aspect: molecular function
Evidence codes: IBA biological aspect of ancestor; IDA direct assay; IEA electronic annotation

Genes annotated directly (2):
- SLC35B1 (solute carrier family 35 member B1): enables, IBA
- SLC35D3 (solute carrier family 35 member D3): enables, IDA PMID:34269178; IEA

GO term: UDP-glucose transmembrane transporter activity
Enables the transfer of a UDP-glucose from one side of a membrane to the other. UDP-glucose is a substance composed of glucose in glycosidic linkage with uridine diphosphate.
Identifier: GO:0005460
Parent terms: is a pyrimidine nucleotide-sugar transmembrane transporter activity
